Organism: Dictyostelium discoideum
Source: Gene Ontology annotations
Aspect: biological process
Evidence codes: IBA biological aspect of ancestor; IEA electronic annotation

Genes annotated directly (2):
- purA (adenylosuccinate synthetase): involved in, IBA; IEA
- purB (adenylosuccinate lyase): involved in, IEA

GO term: 'de novo' AMP biosynthetic process
The chemical reactions and pathways resulting in the formation of adenosine monophosphate (AMP) from inosine 5'-monophosphate (IMP).
Identifier: GO:0044208
Parent terms: is a AMP biosynthetic process
